Organism: Homo sapiens
Source: Gene Ontology annotations
Aspect: biological process
Evidence codes: IDA direct assay

Genes annotated directly (1):
- MGST3 (microsomal glutathione S-transferase 3): involved in, IDA PMID:36370807

Further genes annotated to more specific terms (36):
ACOX1, AKR1B1, AKR1C1, AKR1C2, AKR1C3, AKR1C4, CBR1, CD74, CES2, CTHRC1, CYP2S1, CYP4F8, DAGLB, GSTA1, GSTM1, GSTP1, HPGD, HPGDS, MIF, PLA2G10, PLA2G4A, PNPLA8, PRXL2B, PTGDS, PTGES,
PTGES2, PTGES3, PTGIS, PTGR1, PTGR2, PTGR3, PTGS1, PTGS2, SIGMAR1, TBXAS1, TNFRSF1A

GO term: prostanoid metabolic process
The chemical reactions and pathways involving prostanoids, any compound based on or derived from the prostanoate structure.
Identifier: GO:0006692
Synonyms: prostanoid metabolism
Parent terms: is a icosanoid metabolic process; is a unsaturated fatty acid metabolic process
Child terms with annotated genes: prostaglandin metabolic process (35); prostanoid biosynthetic process (20)
